Organism: Homo sapiens
Source: DrugCentral

Targets (6):
- ADRB1 (adrenoceptor beta 1): pKi 6.1; gpcr
- ADRB2 (adrenoceptor beta 2): agonist; mechanism of action; pKi 9.41; gpcr
- ADRB3 (adrenoceptor beta 3): pEC50 6; gpcr
- AOX1 (aldehyde oxidase 1): pIC50 5.004; enzyme
- DRD2 (dopamine receptor D2): pKi 4.5; gpcr
- DRD3 (dopamine receptor D3): pKi 5.98; gpcr

Compound: salmeterol
